Organism: Homo sapiens
Source: MSigDB 2026.2.Hs, GO cellular component

Members (7):
LSM5, LSM7, LSM2, LSM4, LSM8, DDX39B, LSM6

Gene list: GOCC_U6_SNRNP
U6 snRNP
Exact source: GO:0005688
